# aplasia/hypoplasia involving the sinuses

Organism: Homo sapiens
Source: Harmonizome dataset HPO Gene-Disease Associations
Set type: phenotype
Association: gene-phenotype associations by mapping disease genes to disease phenotypes
Measurement: association by data aggregation

Absence or underdevelopment of a cranial sinus or sinuses. (Human Phenotype Ontology, HP_0009120)

Genes (12):
AGA, ALX3, AMER1, ATRX, COL11A1, CTSK, DNAI1, FLNA, FUCA1, NOTCH2, RUNX2, TRIM37

Link: http://compbio.charite.de/hpoweb/showterm?id=HP:0009120
